Sphingobium indicum UT26S: curated Gene Ontology annotations
Source: UniProt-GOA
Evidence codes: EXP inferred from experiment; IDA direct assay; IMP mutant phenotype

2,5-dichloro-2,5-cyclohexadiene-1,4-diol dehydrogenase activity (molecular function, GO:0018502)
- linX (2,5-dichloro-2,5-cyclohexadiene-1,4-diol dehydrogenase LinX): enables, EXP PMID:7515041
- linC (2,5-dichloro-2,5-cyclohexadiene-1,4-diol dehydrogenase): enables, EXP PMID:7515041

haloalkane dehalogenase activity (molecular function, GO:0018786)
- linB (Haloalkane dehalogenase): enables, EXP PMID:10100638; enables, EXP PMID:9293022

maleylacetate reductase activity (molecular function, GO:0018506)
- linF (Maleylacetate reductase): enables, IDA PMID:15659662

hexachlorocyclohexane metabolic process (biological process, GO:0019497)
- linF: involved in, IMP PMID:15659662
